# isthmic part of basolateral isthmic reticular formation

Organism: Mus musculus (genes given as human orthologs)
Source: Harmonizome dataset Allen Brain Atlas Adult Mouse Brain Tissue Gene Expression Profiles
Set type: tissue
Association: gene-tissue associations by differential expression of gene across tissues
Measurement: gene expression by in situ hybridization

High expression (191):
SPX, PLCXD3, PLCE1, HMGCLL1, AWAT2, GJD3, PTGER2, SETD4, FEN1, EVA1C, CGAS, SNAPC5, GPAA1, H2BW2, TVP23A, LMLN, RPL12, ITGA8, PAX5, TUFT1, EXD1, SLC13A1, S100A9, NPAS1, NFKBIB,
IBSP, MAGEB5, WASHC4, HNF1A, GPR20, SIMC1, ERICH6, BLOC1S6, SLC6A2, OVGP1, PLXNA1, TAS2R60, CXCL2, OR13J1, NIPAL2, SPAG11B, IL20RA, WNT2, RCE1, SLC10A2, RNF113A, C8G, NMRK2, GIMAP6, BATF,
TBKBP1, OR4B1, CA1, RPS18, PEG3, SPATA33, S100G, EEF1E1, COXFA4L2, NQO2, HEXIM2, PPP2R2D, VPS33B, CSTPP1, CREBRF, MMP27, C19orf81, PPARGC1A, CHAT, CDC7, FLT3LG, TMEM81, DSCC1, TTC3, RUFY1,
PPEF1, SMAD9, CRYGD, RAB3GAP1, KCNK5, GTPBP4, RNASE1, FKBP11, DNAH8, EYA3, ZNF420, SPSB2, EID3, ALDOC, ACHE, GPR139, YTHDC2, STBD1, NEUROG1, DPM2, BCHE, SLC4A9, RTKN2, COASY, SHROOM4,
NEUROD4, SLC7A7, FIGNL1, RDM1, PTOV1, TMEM154, FAM135A, TRIM40, PROM1, GNPDA2, RNF38, RRAGA, CRYGB, PCDHB5, TMEM59L, RANBP6, ALG5, APOH, EN1, DNAI1, IRX4, PDCL3, NT5C1A, CHIC2, UBQLN2,
PMS1, ZSCAN22, DRG1, GHDC, EPHB1, IPO11, SLC22A15, KAT2B, CSTA, ACOT4, UBE2U, EGFLAM, PSMB9, POFUT1, DES, SHOC1, POLR2M, WDPCP, CTPS2, IL12A, SYMPK, CASP9, MAOA, TMEM86B, NHEJ1,
GPC5, BRIX1, LOC100506944, TMX4, CBFB, PRR14L, TTC23L, LY75, CYTH4, UGT1A6, KCNK9, MED30, RRM2, PIK3C2A, FYTTD1, MOAP1, KCNJ1, MAP3K2, ZNF394, TMEM116, ZNF106, FCHSD2, RRM2B, MCAM, INVS,
MCEMP1, PAFAH1B3, RAC3, WDR75, NDP, ARMCX6, USPL1, MUS81, PPP2R3A, CLEC12B, BTNL9, RINL, PTPN11, NPFF, ITGAD, DISP2

Low expression (175):
DENND10, FBXO6, TIPE1, C6orf15, MYBPC2, KDM8, MYH3, CINP, SH2D4B, PLEK, MATN2, TRIB3, COMMD2, KCNV1, AQR, TRAM2, AP4M1, TDO2, OR2T1, GK, INHBC, GBP5, MMP21, PRELID2, LIPG,
HS1BP3, UCP1, SLC46A1, WFDC9, CCN4, EIF4EBP2, GZMA, FAM162B, SLURP1, ALG9, SACK1E, VANGL1, MS4A2, OR4E2, DDX3Y, RDH5, CNOT8, COX7A1, DNMT3L, HOXA7, SLC44A3, P2RY1, NEK8, CLDN18, LYPD8,
GALNT7, UBTD2, GPR15, AP5M1, IGFBP1, RILPL2, STMND1, G2E3, PRSS41, TIAM2, MPZL2, C19orf25, MAML3, IL17RE, EGFL6, SLC25A32, RTN4RL1, RNF2, STK3, UGT2B7, SOCS6, HAUS1, CCDC121, C1QTNF7, VPS16,
ADAMTS15, PKHD1, ZBTB22, CRTC2, HOXD13, GEMIN4, ITK, AKT2, MNMIP1, ZNF277, ADAM20, ADI1, C9orf40, SENP1, EFCAB7, ALG3, RYR1, OTOR, RBP1, C12orf60, STOML3, NAA20, CFAP52, NPBWR1, SLC10A5,
UGT2B10, TP73, HTR5A, FMO5, PLA2G3, DLGAP1, RCN3, C11orf24, STK4, TBX10, LIPN, ACVR1C, MPG, TWF2, ADAMTS18, ANGPT2, CCT6B, CARM1, CLDN6, REG3G, GRAP, FBXO47, TICAM1, HEG1, ANO2,
CPA3, AP5B1, KLF11, OR2T8, TXNDC2, TTR, BSX, LAT2, IFI44L, BTG3, FARS2, PDC, ADAMTS8, CTSK, SPMIP8, OR1L6, IVNS1ABP, ANKRD65, RSPO3, BLVRB, IL18, DPT, TAF12, PTPN4, ALPI,
DNAH11, PGK2, GET4, NSMCE1, SERPINB2, KICS2, CBX2, MFSD2B, C4orf17, ARID5A, ATP10B, MGAM, TEX26, CUZD1, GK5, PKD1L2, SEC63, DNASE1L1, ALKBH1, JMJD8, NRAS, PRKCA, SERP1, RPL3L, RMND5B
